Set: MP_ABNORMAL_MARGINAL_ZONE_B_CELL_MORPHOLOGY
Species: Mus musculus
Database: MSigDB 2026.2.Mm, Mammalian Phenotype Ontology
Description: any structural anomaly of a CD23-negative, CD21-positive B cell of the marginal zone of the spleen expressing a B cell receptor usually reactive to bacterial cell wall components or senescent self components such as oxidized-LDL
Exact source: MP:0008180

Members (97):
- Pnp (purine-nucleoside phosphorylase)
- Bcl2l11 (BCL2 like 11)
- Nfkb2 (nuclear factor of kappa light polypeptide gene enhancer in B cells 2, p49/p100)
- Blnk (B cell linker)
- Lyn (Lyn proto-oncogene, Src family tyrosine kinase)
- Gm5544 (predicted gene 5544)
- Wipf1 (WAS/WASL interacting protein family, member 1)
- Il2rb (interleukin 2 receptor, beta chain)
- Bach2 (BTB and CNC homology, basic leucine zipper transcription factor 2)
- Arid3a (AT-rich interaction domain 3A)
- Card11 (caspase recruitment domain family, member 11)
- Dock2 (dedicator of cyto-kinesis 2)
- Dock10 (dedicator of cytokinesis 10)
- Cd72 (CD72 antigen)
- Cd22 (CD22 antigen)
- St6gal1 (beta galactoside alpha 2,6 sialyltransferase 1)
- Unc93b1 (unc-93 homolog B1, TLR signaling regulator)
- Zeb1 (zinc finger E-box binding homeobox 1)
- Notch2 (notch 2)
- Irf8 (interferon regulatory factor 8)
- Dlk1 (delta like non-canonical Notch ligand 1)
- Fli1 (Fli1 proto-oncogene, ETS transcription factor)
- Rgs1 (regulator of G-protein signaling 1)
- Dock11 (dedicator of cytokinesis 11)
- Ackr3 (atypical chemokine receptor 3)
- Pld4 (phospholipase D family member 4)
- Wbp1l (WW domain binding protein 1 like)
- Sppl2a (signal peptide peptidase like 2A)
- Mfng (MFNG O-fucosylpeptide 3-beta-N-acetylglucosaminyltransferase)
- Sh3bp2 (SH3-domain binding protein 2)
- Map3k14 (mitogen-activated protein kinase kinase kinase 14)
- Rhof (ras homolog family member F (in filopodia))
- Bcl3 (B cell leukemia/lymphoma 3)
- Npy1r (neuropeptide Y receptor Y1)
- Myoz1 (myozenin 1)
- Pik3cd (phosphatidylinositol-4,5-bisphosphate 3-kinase catalytic subunit delta)
- Hax1 (HCLS1 associated X-1)
- Tlr8 (toll-like receptor 8)
- Gapt (Grb2-binding adaptor, transmembrane)
- Tnfrsf13c (tumor necrosis factor receptor superfamily, member 13c)
- Sh2d3c (SH2 domain containing 3C)
- Mtor (mechanistic target of rapamycin kinase)
- Lair1 (leukocyte-associated Ig-like receptor 1)
- Aire (autoimmune regulator)
- Prkcd (protein kinase C, delta)
- Lta (lymphotoxin A)
- Ptprj (protein tyrosine phosphatase receptor type J)
- Ighm (immunoglobulin heavy constant mu)
- Cd79a (CD79A antigen (immunoglobulin-associated alpha))
- Tbrg1 (transforming growth factor beta regulated gene 1)
- Siglec1 (sialic acid binding Ig-like lectin 1, sialoadhesin)
- Eps15 (EGFR pathway substrate 15)
- Fcmr (Fc fragment of IgM receptor)
- Traf3ip2 (TRAF3 interacting protein 2)
- Stk4 (serine/threonine kinase 4)
- Arhgef1 (Rho guanine nucleotide exchange factor 1)
- Ltbr (lymphotoxin B receptor)
- Was (Wiskott-Aldrich syndrome)
- Cog6 (component of oligomeric golgi complex 6)
- Pdia6 (protein disulfide isomerase associated 6)
- Maml1 (mastermind like transcriptional coactivator 1)
- Parp14 (poly (ADP-ribose) polymerase family, member 14)
- Nfkbia (nuclear factor of kappa light polypeptide gene enhancer in B cells inhibitor, alpha)
- Dtx1 (deltex 1, E3 ubiquitin ligase)
- Fnip1 (folliculin interacting protein 1)
- Git2 (GIT ArfGAP 2)
- Sfn (stratifin)
- Cyld (CYLD lysine 63 deubiquitinase)
- Ptpn2 (protein tyrosine phosphatase, non-receptor type 2)
- Rela (Rela proto-oncogene, NFKB subunit)
- Zc3h12c (zinc finger CCCH type containing 12C)
- Kdelr1 (KDEL (Lys-Asp-Glu-Leu) endoplasmic reticulum protein retention receptor 1)
- Birc3 (baculoviral IAP repeat-containing 3)
- Nfkbib (nuclear factor of kappa light polypeptide gene enhancer in B cells inhibitor, beta)
- Dock8 (dedicator of cytokinesis 8)
- Ikzf3 (IKAROS family zinc finger 3)
- Tnfsf13b (tumor necrosis factor (ligand) superfamily, member 13b)
- Lrrc8a (leucine rich repeat containing 8A VRAC subunit A)
- Nkx2-3 (NK2 homeobox 3)
- Nfkbid (nuclear factor of kappa light polypeptide gene enhancer in B cells inhibitor, delta)
- Bcl10 (B cell leukemia/lymphoma 10)
- Sash3 (SAM and SH3 domain containing 3)
- Rras2 (RAS oncogene related 2)
- Nfkb1 (nuclear factor of kappa light polypeptide gene enhancer in B cells 1, p105)
- Son (Son DNA binding protein)
- Cd79b (CD79B antigen)
- Cr2 (complement receptor 2)
- Tlr7 (toll-like receptor 7)
- Magt1 (magnesium transporter 1)
- Apoe (apolipoprotein E)
- Cdh17 (cadherin 17)
- Dph6 (diphthamine biosynthesis 6)
- Tnfrsf13b (tumor necrosis factor receptor superfamily, member 13b)
- Fas (Fas cell surface death receptor)
- Syk (spleen tyrosine kinase)
- Adgrg3 (adhesion G protein-coupled receptor G3)
- Nedd9 (neural precursor cell expressed, developmentally down-regulated gene 9)
